microRNA set: regulation of mitotic nuclear division (GO:0007088)
Species: Rattus norvegicus
Database: miEAA, GO Annotations indirect mature

microRNAs (3):
rno-miR-29a-3p, rno-miR-29b-3p, rno-miR-29c-3p
